Myelodysplastic Syndromes
Homo sapiens, miEAA, HMDD precursor

microRNAs (46):
- hsa-mir-16-2
- hsa-mir-181d
- hsa-mir-145
- hsa-mir-181a-1
- hsa-let-7a-2
- hsa-mir-124-3
- hsa-let-7f-2
- hsa-mir-16-1
- hsa-mir-143
- hsa-mir-22
- hsa-let-7a-1
- hsa-mir-124-2
- hsa-let-7a-3
- hsa-mir-1-1
- hsa-let-7f-1
- hsa-let-7i
- hsa-let-7d
- hsa-mir-221
- hsa-mir-205
- hsa-mir-20a
- hsa-mir-424
- hsa-mir-17
- hsa-let-7e
- hsa-mir-124-1
- hsa-mir-181c
- hsa-mir-210
- hsa-mir-125a
- hsa-mir-146a
- hsa-mir-34a
- hsa-mir-671
- hsa-mir-196b
- hsa-mir-155
- hsa-mir-1-2
- hsa-mir-21
- hsa-mir-378a
- hsa-let-7c
- hsa-mir-125b-1
- hsa-mir-222
- hsa-let-7g
- hsa-mir-632
- hsa-mir-181a-2
- hsa-mir-181b-2
- hsa-let-7b
- hsa-mir-15a
- hsa-mir-636
- hsa-mir-23a
